Organism: Sus scrofa
Source: Gene Ontology annotations
Aspect: cellular component
Evidence codes: IBA biological aspect of ancestor; IEA electronic annotation

Genes annotated directly (2):
- DIAPH3 (diaphanous related formin 3): part of, IEA
- UEVLD (UEV and lactate/malate dehyrogenase domains): part of, IBA

Genes annotated directly: part of, IBA; IEA (5):
VPS37B, VPS37A, MVB12B, VPS37D, VPS37C

Genes annotated directly: part of, IEA; IBA (4):
MVB12A, UBAP1, UBAP1L, VPS28

GO term: ESCRT I complex
An endosomal sorting complex required for transport. It consists of the class E vacuolar protein sorting (Vps) proteins and interacts with ubiquitinated cargoes.
Identifier: GO:0000813
Parent terms: is a ESCRT complex; is a membrane protein complex; part of endosome membrane
